FOXJ1 (forkhead box J1)
Homo sapiens, ChEA3 tissue library, brain

Content: genes co-expressed with the factor in samples of this tissue

Co-expressed genes (300):
MAPK15, DNAI2, DRC1, CFAP126, TEKT1, ANKRD66, SPAG6, DYNLT5, VWA3A, CROCC2, CCNO, CIMAP3, CFAP99, ARMC3, CFAP52, GAS2L2, MAP3K19, CAPSL, PRR29, C1QTNF8, CFAP45, LRRC46, RSPH1, GSTA3, CDC20B,
WLS, SULF1, CFAP77, MCIDAS, LRRC71, CFAP43, PLTP, ZMYND10, SAXO4, FAM216B, CFAP157, WDR38, SPAG17, SPATA18, COL2A1, CFAP65, CTD-2587H24.4, CIMIP1, CIMAP1B, SPAG8, PBXIP1, FAM81B, C7orf57, CFAP90, TEKT4,
DNAAF3, CD164L2, DKK2, RSPH4A, C6, CLIC6, CFAP100, CFAP47, CCDC40, SLC13A4, CFAP70, DNAAF1, ODAD1, LRRC23, RP11-569D9.5, MORN5, TMEM231, ADAMTS15, DNAH12, ROPN1L, FERD3L, TPPP3, OR12D2, DNAH9, LMX1A,
DNAI1, COL4A5, AKAP14, CCDC146, COL18A1, CFAP57, DNALI1, CFAP144, SLC44A2, CLXN, CELSR1, SULF2, SLC4A5, COLEC12, AGR3, PLXNB2, IFT140, EFNB3, FOLR1, TRPM3, DRC9, LAMB2, MEST, FSTL1, COL4A6,
BAIAP3, NLRP1, SLC17A8, SDC2, ACADVL, GDF7, DDR1, SLC7A6, FBLN5, RGL2, CIMIP2B, DRC7, IGFBP2, SLC43A2, CETN2, STOML3, SPEF1, FREM1, GZMA, PRKCSH, GANAB, NTN1, DTHD1, CFAP276, CFAP46,
ISM2, SYNGAP1, UBXN10, DRC3, BMP7, WNT9A, FOXA1, CD36, SLC34A3, ENO4, CDHR3, CRB2, PITPNM1, IHH, ERBB2, OBSL1, MLLT1, CCDC78, CFAP141, GMNC, TEKT2, CFAP61, GOLGA2P7, MRC2, LLGL1,
MAGED1, WDR6, LRATD2, NFE2L1, CIRBP, DNAI7, CTD-2105E13.6, PLD3, KLHDC8B, AGRN, APLP2, NFATC2, SLC38A10, ZNF185, LMX1B, TUSC3, CPXM1, CHPF, HYDIN, DNAI3, TFF3, UNC119B, FBRS, PDIA3, RP11-467J12.4,
CP, MSI2, CHIAP3, BAG6, TMEM94, SNTB1, PLPPR3, CYP1B1, LRRN2, CACNG4, SPMIP6, GALNT2, LOC102723475, LENG8, DMPK, UBA1, EXOC7, GNS, HDLBP, SCARF2, CALR, SELENON, RPE65, ERLIN2, HOATZ,
SSXP10, CANX, ZNF474, MEGF8, TNRC18, SLC4A2, TBC1D3K, SPPL2B, GOLGA6A, C11orf97, SMCO3, GARIN5B, TSNAXIP1, PYGM, F5, VANGL2, SPARC, PLXNB1, DRC2, PPDPF, OTOL1, TTLL9, ZDHHC1, HSP90B1, SLC39A7,
DENND6B, WBP1, IFT27, SDK1, SPON1, CCAR2, LRRC10B, PRRC2A, MATN2, PLEKHG4B, STAT3, TTYH3, GPR107, CIBAR2, DAG1, SLC41A1, RAB36, CFAP161, FBXO32, DCHS1, NEO1, NKD1, NEK11, TUBB4B, CUL7,
MAGED4B, PTPRO, DLG5, PCDHGB4, LYPD1, CCDC74B, C1QL4, CD99, IRS1, ABHD2, MED25, SCAP, SCRIB, RHPN1, SLC9A3, MMRN1, NOTCH2, GNB2, CACNA1H, TRIM28, CCNL2, MLF1, TIMP2, NR4A3, CRISPLD1,
AXIN2, SERPINF2, MT-ND5, PTK7, SEC61A1, TMEM132A, EFHC2, WDR49, RNF224, PLXDC2, TCTN2, ISYNA1, PRPS1, PTPRF, FKBP10, DDX17, CYTH2, FHL1, GOLGA6D, TMEM47, BAMBI, WNT1, GALNT10, MGAT5, GOLM1
